microRNA set: cellular response to estradiol stimulus (GO:0071392)
Species: Rattus norvegicus
Database: miEAA, GO Annotations indirect mature

microRNAs (18):
rno-miR-320-3p, rno-miR-222-3p, rno-miR-221-3p, rno-miR-223-3p, rno-miR-24-3p, rno-miR-1-3p, rno-miR-100-5p, rno-miR-29a-3p, rno-miR-30a-3p, rno-miR-190a-5p, rno-miR-676, rno-miR-99a-5p, rno-miR-378a-3p, rno-miR-383-5p, rno-miR-27b-3p, rno-miR-206-3p, rno-miR-29b-3p, rno-miR-99b-5p
